Organism: Homo sapiens
Source: Harmonizome dataset GeneRIF Biological Term Annotations
Set type: biological term
Association: gene-biological term associations from literature-supported statements describing functions of genes
Measurement: association by literature curation

Genes (272):
PTPN1 CRHR1 GRIK3 PLIN4 DRD4 RHD DRD2 GCK B3GAT1 IL17A PTCH1 NTSR1 FDPS AUTS2 ESR2 ANKK1 SLC4A5 ICAM1 NTRK1 OPRM1 CAPN10 NPY2R HOXA1 SIM2 GSTP1
APOC4 AHSG GCKR CDH13 OPRK1 AVPR1A COMT NPSR1 TCF4 FGB SGIP1 PBX1 PPARGC1A PRKAA2 FABP2 HAVCR2 PRL FOXP2 LAMA5 MIR181C LIN28B OPRD1 PPP3R1 ERVW-1 CXCR2
PYY HTR2A CCR2 FAAH TYR IRS1 TERT SLC18A1 BBC3 SLC27A6 APOM PRKAG3 FOXP1 LTA NOS1 ADH7 AKT1 TNFRSF11B THRB ATP2B1 MAOB TBX15 CNTNAP2 PDE4D LRP5
AGT TPH1 APOE HTR2C CHRNA3 REST CYP2D6 NR1H2 ESR1 ENPP1 SCN5A GNAT3 PNPLA3 ADRB2 IGF2BP1 ADIPOR1 MC3R SGCZ ACE CYP19A1 CDT1 TET2 MASP2 CLEC16A ADIPOR2
NRG3 SLC6A3 MIR330 GABRA6 LPIN1 OXTR NPHS2 HMGCR MC4R KCNJ11 MTNR1B SERPINE2 ADORA2A APOH LEP DRD3 APOA2 ADIPOQ NLRP10 HBS1L AVPR1B ADRB3 ADH4 MGAT5 OASL
ABO NOTCH4 PHOX2B CHGA USF1 PER2 CYP2C19 TFAP2B APOC1 WARS1 PLEKHA7 NOS3 CRHR2 MET ERCC6 CNTN5 PPP3R2 APOA5 NR1H3 PPP3CA PPP1R1B NTRK2 PSEN1 PIGC RLN3
IRS2 SLC9A9 DTNBP1 CACNA1C CTSS FKBP5 POMC MAOA GCH1 AR KIAA0319 ARL15 TCF7L2 CAPN5 NCAM1 MIR146A NR4A2 DRD1 MIR452 TPH2 FMR1 HFE CRY1 LPL AHI1
TECTA PPP2R2C SLC14A2 LRP1 SNAP25 HTR1A AVP BRAP ADH1A STAB1 LEPR MYB GRIN1 MBL2 MAP2K5 CTNNB1 CHI3L1 CCL2 CACNB2 FEM1B ANKH HTR2B CYP11B1 LRP6 APP
WFS1 PTGDR GPX1 IDE ALPL BMP8B PON1 ZNF804A INSIG2 MIR612 ADRB1 PLCG1 SNAI1 MDM2 BEST1 TH MIR149 LPA CSNK1E KNG1 DAOA CD38 SCD CLOCK RETN
ZNRF3 MSR1 NMB FTO GHRL RLN2 GLI2 CHRM2 EFEMP1 ACTN3 SOCS7 HACD3 TOMM40 TP53 MTHFR GRB14 INS FDFT1 BIN1 GRIN2B NR3C1 ABCG1 ALDH2 GATA2 ODC1
PCSK1 IGF2BP3 CRP IL4R TXNIP TYROBP LMNA NLGN4X ADRA2A CYP17A1 TGFB1 SLC6A4 SLC6A2 ANGPTL3 BDNF CRMP1 SMAD7 PROM1 EN2 PSMA6 APOC2 HTR1B

Set: traits
